Organism: Homo sapiens
Source: DisGeNET, curated associations
Class: Disease or Syndrome

Associated genes (10):
- BCHE (butyrylcholinesterase): score 0.30; CTD; 1 papers
- BDNF (brain derived neurotrophic factor): score 0.30; CTD; 1 papers
- CYP2D6 (cytochrome P450 family 2 subfamily D member 6 (gene/pseudogene)): score 0.30; CTD; 1 papers
- HBEGF (heparin binding EGF like growth factor): score 0.30; CTD; 1 papers
- FGF2 (fibroblast growth factor 2): score 0.30; CTD; 1 papers
- NGF (nerve growth factor): score 0.30; CTD; 1 papers
- NTF3 (neurotrophin 3): score 0.30; CTD; 1 papers
- OXT (oxytocin/neurophysin I prepropeptide): score 0.30; CTD; 2 papers
- POMC (proopiomelanocortin): score 0.30; CTD; 1 papers
- NES (nestin): score 0.30; CTD; 1 papers

Disease: Epilepsy, Tonic-Clonic, Familial
UMLS: C0751118
